Organism: Homo sapiens
Source: Enrichr library Virus-Host PPI P-HIPSTer 2020
Set type: human proteins that interact, or are predicted to interact, with a virus or viral protein
Resource: http://phipster.org/

Genes (143):
A8MT79, ACAN, APP, ASGR1, ASGR2, ATM, B2M, BAG3, BCAN, CCL14, CCL15, CCL25, CCL26, CCL28, CCL5, CD1C, CD207, CD209, CD248, CD302, CD69, CD72, CD8A, CD93, CHODL,
CLEC10A, CLEC11A, CLEC12A, CLEC12B, CLEC14A, CLEC17A, CLEC18A, CLEC18C, CLEC1A, CLEC1B, CLEC2A, CLEC2B, CLEC2D, CLEC2L, CLEC3A, CLEC3B, CLEC4A, CLEC4C, CLEC4D, CLEC4E, CLEC4F, CLEC4G, CLEC4M, CLEC5A, CLEC6A,
CLEC7A, CLEC9A, COL14A1, COLEC10, COLEC11, COLEC12, CSNK2A1, CXCL3, CXCL5, CXCL9, DGCR2, ELAVL1, ENO1, FCER2, FN1, GRB2, HLA-A, HLA-B, HLA-C, HLA-DMA, HLA-DRB1, HLA-DRB3, HLA-E, HLA-G, HLA-H,
HSP90AB1, HSPA5, ICOSLG, IGFN1, ITGA10, ITGA4, KLRB1, KLRC1, KLRC2, KLRC3, KLRD1, KLRF1, KLRF2, KLRG1, KLRG2, KLRK1, LILRB1, LY75, MBL2, MRC1, MRC2, MYOM1, NCAN, NOTCH1, OLR1,
PABPC1, PF4, PF4V1, PFAS, PKD1, PKD1L2, PKD1L3, PLA2R1, PRG2, PRG3, PSMD4, RAET1L, REG1A, REG1B, REG3A, REG3G, REG4, SELE, SELL, SFN, SFTPA1, SFTPA2, SFTPD, SRC, STAT1,
STAT3, TAPBPL, TARS1, THBD, TNR, ULBP1, ULBP2, ULBP3, VCAM1, VCAN, VWF, XCL2, YWHAB, YWHAE, YWHAG, YWHAH, YWHAQ, YWHAZ

Gene set: Cowpox virus CPXV169 protein (gene: CPXV169 CDS)
